Organism: Rattus norvegicus
Source: miEAA, KEGG mature

microRNAs (38):
rno-miR-1-3p, rno-miR-101b-3p, rno-miR-124-3p, rno-miR-125a-5p, rno-miR-132-3p, rno-miR-133a-3p, rno-miR-133b-3p, rno-miR-139-5p, rno-miR-144-3p, rno-miR-145-5p, rno-miR-146a-5p, rno-miR-155-5p, rno-miR-181c-5p, rno-miR-200a-3p, rno-miR-21-3p, rno-miR-21-5p, rno-miR-212-3p, rno-miR-216a-5p, rno-miR-24-3p, rno-miR-26a-5p, rno-miR-26b-5p, rno-miR-27a-3p, rno-miR-290, rno-miR-29a-3p, rno-miR-29b-3p,
rno-miR-30a-5p, rno-miR-30c-1-3p, rno-miR-30c-5p, rno-miR-338-3p, rno-miR-34a-5p, rno-miR-350, rno-miR-351-5p, rno-miR-384-5p, rno-miR-664-3p, rno-miR-7a-5p, rno-miR-7b, rno-miR-93-5p, rno-miR-9a-5p

microRNA set: Diabetic cardiomyopathy
